Gene list: phosphatidylinositol metabolic process (GO:0046488)
Species: Caenorhabditis elegans
Database: WormEnrichr library GO Biological Process GeneRIF Predicted zscore
Set type: genes predicted for the term from their co-expression with genes already linked to it

Genes (200):
aap-1 age-1 ani-2 apc-1 ape-1 aph-1 apr-1 athp-2 B0511.12 bath-42 brf-1 C09D4.4 C25A11.10 C32D5.10 C49F5.6 C50B6.3 C50E3.12 C50E3.5 C55B6.1 capg-1 ced-7 ceh-92 cku-70 clh-5 clk-2
clr-1 cogc-2 cpb-3 cpg-4 crml-1 cul-5 cup-5 D1044.6 daf-18 dagl-2 dcap-2 depd-5 dnj-5 dog-1 drp-1 drsh-1 dut-1 ehbp-1 eif-2A ekl-5 ekl-6 era-1 ergo-1 exoc-7 F10G7.9
F12F6.1 F14D7.2 F14H3.4 F23D12.2 F23H11.2 F23H11.4 F25G6.9 F26G1.1 F33G12.3 F33H2.2 F40G12.11 F45F2.10 F46B6.5 F52B5.2 F53C11.5 F54D5.9 F55A12.5 F56C9.10 fan-1 fbxa-170 gex-3 gid-1 gld-3 glp-1 gon-14
gon-4 gro-1 H31G24.3 hda-6 him-1 hira-1 hmp-2 hsr-9 ifet-1 imb-2 ints-2 ints-4 inx-14 ire-1 isw-1 K09E3.7 kin-4 klp-19 lag-1 lat-1 lem-3 let-92 lex-1 lin-45 lin-49
lipt-1 maco-1 mat-1 math-33 mbtr-1 mcm-4 meg-1 meg-2 mes-1 mes-4 mes-6 mip-2 mre-11 nasp-2 natc-1 nfi-1 noca-1 nop-1 npp-10 npp-12 npp-14 npp-9 orc-1 patr-1 pcaf-1
pde-12 perm-5 pgap-1 picc-1 pigg-1 pir-2 pis-1 pms-2 pqn-59 puf-8 pup-2 R05D3.8 R09F10.3 R11D1.1 ran-2 rcor-1 rde-10 rfth-1 rgr-1 rnr-1 rpb-2 rsa-2 samp-1 sec-5 sel-5
set-14 set-4 sin-3 smc-4 snpc-4 spd-2 sqv-5 sqv-7 srgp-1 sumv-1 sup-17 sur-2 T05F1.2 T11G6.5 T16G12.6 T24D1.2 T26A5.6 tag-307 tbck-1 tbg-1 tbp-1 tlf-1 tlk-1 tmem-131 tra-2
trcs-2 ttc-17 ulp-2 unc-40 usip-1 usp28 vacl-14 viln-1 vps-51 wapl-1 wdr-20 wdr-5.3 wee-1.3 xpo-1 Y24F12A.1 Y39B6A.43 Y39G10AR.9 Y57E12AL.1 Y5F2A.4 ythc-2 zif-1 ZK688.5 ztf-18 ztf-8 zyg-9
